Organism: Homo sapiens
Source: ChEA3 tissue library, lymphatic
Content: genes co-expressed with the factor in samples of this tissue

Co-expressed genes (300):
ALDOC, LINGO4, VCF1, MYO1G, B4GALNT1, CSF2RB, RAB8A, RGS6, HSH2D, ISOC1, TPI1, STAMBPL1, AC254944.1, ID2, RP11-154D3.1, GYG1, LTA, CCDC74B, RAC2, NCF4, IL32, EDC3, POC1B, FES, RHEBL1,
TNF, NRM, PGK1, ASB2, BAK1, SMPD4, PSME2, RRM2, RP11-12M9.4, CD58, ACAA2, DCAF11, IGHEP2, KCNAB2, TNFRSF18, IL26, ERI1, NEK2P4, ENO1, LPXN, ARPC2, TAP1, HMSD, GDE1, CISH,
LACC1, RP11-298A10.2, RAB33A, MAD2L2, PSAT1P1, RORC, OSTF1P1, TGM5, CCND2, NCR3, PSMA1, NOD2, NUDT5, CENPCP1, SLC35F6, UCP2, GU182353.1, PSME2P2, RP11-307P22.1, ACTBP14, PIGS, SHMT2, SASH3, UNC119, FBXO6,
RP11-815N9.2, OSTF1, IL12RB1, CTSH, RFC2, PIM1, CD82, CKLF, MB21D2, FCER1G, CYP26A1, SMIM9, PSTPIP2, GPI, MRPS6, WDR54, MKNK1, PSMB10, ELOVL6, SH3BGRL3, CA13, SELPLG, MOB3A, ALDOA, TTC31,
LZTS1, SLAMF1, OSM, LINC02694, HPS3, CASP3, PRELID1P1, NCR2, PKMP5, ACTG1P11, ACTG1P2, LHX1, CASP9, PIM2, FIBP, POC1A, RPS6KA5, GBP5, TOR1A, RAP1B, PSMB8, MARS1, RNF4, BHLHE40, SLC25A5P1,
PGAM1, ASNSP1, TTF2, GAPDHP21, ASF1B, TK1, HROB, SIGLEC7, RP11-64K7.1, RP11-196I18.3, TEX30, TANK, GAB3, PSMD11, EBP, CXCR6, LSP1, CD53, CD300C, CORO1A, GINS2, APOL4, CRISPLD1, CTC-554D6.1, STK17B,
FASLG, GOT2P2, ACTBP8, GAPDHP64, ATP8B4, ARID3B, ACTBP1, RPA2, LRR1, PSMB9, GAPDHP74, CKLF-CMTM1, DPP4, ACAT2, NCR1, CYTIP, DPF2, ANP32E, TMEM106C, ACTBP7, ADAM19, ACOT4, PAK1, HTATSF1P2, CDCA5,
AURKB, RNF157, RP11-8H2.1, MAD2L1BP, RAE1, RP11-149F8.3, MYCBP, TOMM20P2, APOBEC3G, FEN1, MYO18B, NPBWR1, OXNAD1, ETV7, ALOX5AP, AC243687.1, PSMA3, PTTG1, HAVCR2, POGLUT2, CETN4P, ACTBP9, CLIC1, RPUSD3, HMHB1,
BLVRA, ALAS1, PRSS30P, WRAP53, HCFC1, ENTPD1, RP11-615J4.4, PPCDC, STXBP2, PLIN2, PTPN7, SLC35D1, PGD, CKAP2L, CENPL, ITGB7, TREX1, EXOSC3P1, PPIAP21, RGS9, PIK3CD, GAPDHP75, JAGN1, PSMA6, TRAFD1,
APOBEC3C, RPS6KA1, ADAM8, RP11-109L13.1, ABT1, RAD51, AC013264.1, UBE2C, POLE2, CIAO2A, SPCS2P4, DOK1, MAPKAPK3, NDUFS8, PSMA5, TCF19, NMI, BACC1, SQOR, FOXB1, CENPM, RP11-1094M14.7, RP11-269M20.1, TAPBP, PCIF1,
GZMA, GAPDHP32, LILRP2, DUX4L37, GNLY, IFNG, CSTF2, CASR, SRI, ACTG1P19, CHCHD2, KIR2DL4, FTH1P24, PPP1CA, ZNF687, TIFA, PSMD14, EIPR1, AK2, PKMYT1, GYS1, CENPP, IL2RB, CLDND1, DSCC1,
GZMB, LDHA, GGT2P, SLAMF7, CCL1, EEF1B2P4, PTK2B, SHKBP1, CYREN, SLC35A4, CTD-2313D3.1, YARS1, HPRT1, MAP3K8, NARF, IMMT, NFYC, GOLGA8O, MTFR2, SLC25A39P1, ACTB, RP11-546B8.1, DHPS, RP11-529K1.3, MYL12A

Transcription factor: IRF5 (interferon regulatory factor 5)
